GO term: cellular response to mycophenolic acid
Species: Canis lupus familiaris
Database: Gene Ontology annotations
Description: Any process that results in a change in state or activity of a cell (in terms of movement, secretion, enzyme production, gene expression, etc.) as a result of a mycophenolic acid stimulus.
Identifier: GO:0071506
Synonyms: cellular response to mycophenolate
Parent terms: is a response to mycophenolic acid; is a cellular response to oxygen-containing compound
Aspect: biological process
Evidence codes: ISS sequence or structural similarity

Genes annotated directly (1):
- PDGFB (platelet derived growth factor subunit B): involved in, ISS
